Organism: Rattus norvegicus
Source: miEAA, GO Annotations indirect mature

microRNAs (1):
rno-miR-223-3p

microRNA set: A-type (transient outward) potassium channel activity (GO:0005250)
